Curated Gene Ontology annotations of one organism
Evidence codes: ISS sequence or structural similarity

extracellular region (cellular component, GO:0005576)
- LCAT (Phosphatidylcholine-sterol acyltransferase): located in, ISS

mitochondrial inner membrane (cellular component, GO:0005743)
- MT-CYB (Cytochrome b): located in, ISS

phosphatidylcholine-sterol O-acyltransferase activity (molecular function, GO:0004607)
- LCAT: enables, ISS

cholesterol metabolic process (biological process, GO:0008203)
- LCAT: involved in, ISS

phosphatidylcholine metabolic process (biological process, GO:0046470)
- LCAT: involved in, ISS

Organism: Eliomys quercinus
